Disease: aortic aneurysm
Species: Saccharomyces cerevisiae S288C
Database: Alliance of Genome Resources disease annotations
Description: An aortic disease that is characterized by an enlargement (dilation) of the aorta to greater than 1.5 times normal size.
Identifier: DOID:3627
Synonyms: Aortic Aneurysms; AORTIC DILATATION
Parent terms: is a aortic disease; is a Aneurysm
Child terms with annotated genes: Loeys-Dietz syndrome (1); thoracic aortic aneurysm (3); abdominal aortic aneurysm (20)
Evidence codes: IEA electronic annotation

Associated genes (2):
- HDA1 (histone deacetylase HDA1): marker via orthology, IEA based on HDAC4 (Hsa)
- CCC2 (Cu(2+)-transporting P-type ATPase CCC2): implicated via orthology, IEA based on Atp7a (Mmu)

Further genes annotated to more specific terms (23):
ACT1 ADE3 BUD2 CDC21 FKH1 HMX1 HOG1 MET12 MET13 MHT1 MIS1 MYO1 ORM2 PEP1 SAH1 SOD2 TRE2 VPS70 VTH1 VTH2 YCR099C YLR001C YNR065C
